Organism: Schizosaccharomyces pombe
Source: PomBase single-locus phenotype annotations

Genes whose perturbation gives this phenotype (2):
- sec8 (exocyst complex subunit Exo4): sec8-1 (partial_amino_acid_deletion, Not assayed or wild type, microscopy) PMID:27082518
- trs120 (TRAPP complex subunit Trs120): trs120-M1 (nucleotide_mutation, Not assayed or wild type, microscopy) PMID:27082518

Phenotype: decreased protein localization to cleavage furrow rim
A cellular process phenotype observed in the vegetative growth phase of the life cycle in which the localization of a protein to the cleavage furrow rim is decreased. The rim is the part of the cleavage furrow closest to the contractile ring.
Identifier: FYPO:0005552
Synonyms: decreased protein localisation to cleavage furrow rim; decreased protein localization to cleavage furrow rim during vegetative growth; reduced protein localization to cleavage furrow rim
Parent terms: is a decreased protein localization to cleavage furrow
